# BAN

Organism: Homo sapiens
Source: LncTarD

Positively regulated targets (1):
- BCAM (basal cell adhesion molecule (Lutheran blood group)): Gastric cancer, cell migration(+);cell invasion(+); PMID 31951095
